GO term: inhibition of neuroepithelial cell differentiation
Species: Mus musculus
Database: Gene Ontology annotations
Description: Any process that prevents the activation of neuroepithelial cell differentiation. Neuroepithelial cell differentiation is the process in which epiblast cells acquire specialized features of neuroepithelial cells.
Identifier: GO:0002085
Parent terms: is a regulation of anatomical structure morphogenesis; is a negative regulation of epithelial cell differentiation; is a regulation of embryonic development; is a regulation of timing of cell differentiation
Regulates: negatively regulates neuroepithelial cell differentiation
Child terms with annotated genes: negative regulation of stomach neuroendocrine cell differentiation (1); negative regulation of odontoblast differentiation (1)
Aspect: biological process
Evidence codes: IMP mutant phenotype

Genes annotated directly (1):
- Nodal (nodal growth differentiation factor): acts upstream of or within, IMP (occurs in embryo ectoderm) PMID:16678814

Further genes annotated to more specific terms (2):
- Hes1 (hes family bHLH transcription factor 1)
- Msx1 (msh homeobox 1)
